GO term: positive regulation of toll-like receptor signaling pathway
Species: Homo sapiens
Database: Gene Ontology annotations
Description: Any process that activates or increases the frequency, rate, or extent of toll-like receptor signaling pathway.
Identifier: GO:0034123
Synonyms: positive regulation of TLR signaling pathway; positive regulation of toll-like receptor signalling pathway
Parent terms: is a regulation of toll-like receptor signaling pathway; is a positive regulation of pattern recognition receptor signaling pathway
Regulates: positively regulates toll-like receptor signaling pathway
Child terms with annotated genes: positive regulation of MyD88-dependent toll-like receptor signaling pathway (1)
Aspect: biological process
Evidence codes: IDA direct assay; IEA electronic annotation; ISS sequence or structural similarity

Genes annotated directly (3):
- GDI1 (GDP dissociation inhibitor 1): involved in, IDA PMID:35343654
- HSP90B1 (heat shock protein 90 beta family member 1): involved in, IDA PMID:11584270
- LRCH4 (leucine rich repeats and calponin homology domain containing 4): involved in, ISS; IEA

Further genes annotated to more specific terms (1):
- CCDC134 (coiled-coil domain containing 134)
